# combined oxidative phosphorylation deficiency 54

Organism: Xenopus laevis
Source: Alliance of Genome Resources disease annotations
Evidence codes: IEA electronic annotation

A combined oxidative phosphorylation deficiency that has material basis in homozygous or compound heterozygous mutation in the PRORP gene on chromosome 14q13.

Associated genes (1):
- prorp.L (protein only RNase P catalytic subunit L homeolog): implicated via orthology, IEA based on PRORP (Hsa)

Identifier: DOID:0070427
Synonyms: COXPD54; PRORP-RELATED CONDITION
Parent terms: is a autosomal recessive disease; is a combined oxidative phosphorylation deficiency
